# alpha-glucosidase activity

Organism: Candida albicans SC5314
Source: Gene Ontology annotations
Aspect: molecular function
Evidence codes: IBA biological aspect of ancestor

Catalysis of the hydrolysis of terminal, non-reducing alpha-linked alpha-D-glucose residue with release of alpha-D-glucose.

Genes annotated directly (1):
- ROT2 (glucan 1,3-alpha-glucosidase ROT2): enables, IBA

Further genes annotated to more specific terms (5):
- CAALFM_C303410CA (uncharacterized protein)
- CAALFM_C504940WA (uncharacterized protein)
- CWH41 (Cwh41p)
- GDB1 (bifunctional 4-alpha-glucanotransferase/amylo-alpha-1,6-glucosidase)
- MAL2 (oligo-1,6-glucosidase IMA1)

Identifier: GO:0090599
Parent terms: is a glucosidase activity
Child terms with annotated genes: amylo-alpha-1,6-glucosidase activity (1); alpha-1,4-glucosidase activity (3); Glc3Man9GlcNAc2 oligosaccharide glucosidase activity (2); oligo-1,6-glucosidase activity (2); sucrose alpha-glucosidase activity (2)
